# IKBKB (inhibitor of nuclear factor kappa B kinase subunit beta)

Organism: Homo sapiens
Source: KEA3, PhosphoSitePlus 2021 library
Content: substrates from PhosphoSitePlus

Substrates (34):
- ASB8 (ankyrin repeat and SOCS box containing 8)
- COPS5 (COP9 signalosome subunit 5)
- STAT1 (signal transducer and activator of transcription 1)
- BCL3 (BCL3 transcription coactivator)
- TNFAIP3 (TNF alpha induced protein 3)
- IRS1 (insulin receptor substrate 1)
- MTURN (maturin, neural progenitor differentiation regulator homolog)
- HTT (huntingtin)
- IKBKG (inhibitor of nuclear factor kappa B kinase regulatory subunit gamma)
- RELA (RELA proto-oncogene, NF-kB subunit)
- CDKN2A (cyclin dependent kinase inhibitor 2A)
- EDC4 (enhancer of mRNA decapping 4)
- BBC3 (BCL2 binding component 3)
- SNAP23 (synaptosome associated protein 23)
- TP63 (tumor protein p63)
- TNFRSF1A (TNF receptor superfamily member 1A)
- FOS (Fos proto-oncogene, AP-1 transcription factor subunit)
- PFKFB3 (6-phosphofructo-2-kinase/fructose-2,6-biphosphatase 3)
- REL (REL proto-oncogene, NF-kB subunit)
- DOK1 (docking protein 1)
- RAPGEF2 (Rap guanine nucleotide exchange factor 2)
- FOXO3 (forkhead box O3)
- CYLD (CYLD lysine 63 deubiquitinase)
- TP73 (tumor protein p73)
- NFKB1 (nuclear factor kappa B subunit 1)
- RPS3 (ribosomal protein S3)
- NFKBIA (NFKB inhibitor alpha)
- TSC1 (TSC complex subunit 1)
- MAVS (mitochondrial antiviral signaling protein)
- BCL10 (BCL10 immune signaling adaptor)
- RELB (RELB proto-oncogene, NF-kB subunit)
- OPTN (optineurin)
- IRF5 (interferon regulatory factor 5)
- IRF3 (interferon regulatory factor 3)
